voltage-gated cation channel activity
Mus musculus, miEAA, miRPathDB GO Molecular function mature

microRNAs (5):
mmu-miR-1954, mmu-miR-323-3p, mmu-miR-33-5p, mmu-miR-488-3p, mmu-miR-669g
